Organism: Homo sapiens
Source: Harmonizome dataset DISEASES Text-mining Gene-Disease Association Evidence Scores
Set type: disease
Association: gene-disease associations from automated text-mining of biomedical literature
Measurement: association by text-mining

Genes (46):
- LAX1 (lymphocyte transmembrane adaptor 1)
- ABCA12 (ATP binding cassette subfamily A member 12)
- TGM1 (transglutaminase 1)
- DCXR (dicarbonyl and L-xylulose reductase)
- AADAC (arylacetamide deacetylase)
- KRT38 (keratin 38)
- PAX6 (paired box 6)
- MBD5 (methyl-CpG binding domain protein 5)
- ABHD5 (abhydrolase domain containing 5, lysophosphatidic acid acyltransferase)
- LTBP3 (latent transforming growth factor beta binding protein 3)
- LTBP2 (latent transforming growth factor beta binding protein 2)
- DOCK8 (dedicator of cytokinesis 8)
- HEYL (hes related family bHLH transcription factor with YRPW motif like)
- PIK3R1 (phosphoinositide-3-kinase regulatory subunit 1)
- KDM6A (lysine demethylase 6A)
- KMT2B (lysine methyltransferase 2B)
- CYP4V2 (cytochrome P450 family 4 subfamily V member 2)
- VSX1 (visual system homeobox 1)
- FOXC2 (forkhead box C2)
- CA2 (carbonic anhydrase 2)
- UROS (uroporphyrinogen III synthase)
- CLDN3 (claudin 3)
- LORICRIN (loricrin cornified envelope precursor protein)
- FOXC1 (forkhead box C1)
- SRCIN1 (SRC kinase signaling inhibitor 1)
- NF1 (neurofibromin 1)
- NOTCH1 (notch receptor 1)
- PITX2 (paired like homeodomain 2)
- PRSS21 (serine protease 21)
- NDUFS7 (NADH:ubiquinone oxidoreductase core subunit S7)
- FOXL2 (forkhead box L2)
- DCT (dopachrome tautomerase)
- SDC2 (syndecan 2)
- SMO (smoothened, frizzled class receptor)
- TNS1 (tensin 1)
- CADM1 (cell adhesion molecule 1)
- CYP1B1 (cytochrome P450 family 1 subfamily B member 1)
- CD6 (CD6 molecule)
- FLNA (filamin A)
- EGFR (epidermal growth factor receptor)
- CBS (cystathionine beta-synthase)
- MMP7 (matrix metallopeptidase 7)
- CD34 (CD34 molecule)
- HLA-C (major histocompatibility complex, class I, C)
- MMP2 (matrix metallopeptidase 2)
- MMP9 (matrix metallopeptidase 9)

Gene list: ectropion
